GOBP_PROGESTERONE_BIOSYNTHETIC_PROCESS
Homo sapiens, MSigDB 2026.2.Hs, GO biological process

progesterone biosynthetic process

Exact source: GO:0006701

Members (7):
ADM, DGKQ, EGR1, FSHB, HSD3B1, LHB, SCP2
